Disease: Dyspnea
Species: Homo sapiens
Database: Rat Genome Database disease ontology annotations
Description: Difficult or labored breathing.
Identifier: DOID:9000590
Synonyms: Breathlessness; Breathlessnesses; Breath Shortness; Breath Shortnesses; Dyspneas; Shortness of Breath
Parent terms: is a Respiratory Signs and Symptoms; is a Respiration Disorders
Child terms with annotated genes: Paroxysmal Dyspnea (1)
Evidence codes: EXP inferred from experiment; IAGP association of genotype and phenotype; IEP expression pattern; ISO sequence orthology

Genes annotated directly (33):
- TMEM43 (transmembrane protein 43): IAGP from ClinVar PMID:25741868
- FGD1 (FYVE, RhoGEF and PH domain containing 1): IAGP from ClinVar PMID:19261807
- PYROXD1 (pyridine nucleotide-disulphide oxidoreductase domain 1): IAGP from ClinVar PMID:25741868
- NPPB (natriuretic peptide B): EXP from CTD PMID:20339970
- DNAH11 (dynein axonemal heavy chain 11): IAGP from ClinVar PMID:25741868
- EDN1 (endothelin 1): IEP PMID:18831711
- CYSLTR1 (cysteinyl leukotriene receptor 1): ISO PMID:2825489
- UNC80 (unc-80 subunit of NALCN channel complex): IAGP from ClinVar
- FKRP (fukutin related protein): EXP from CTD PMID:29571322
- GNAQ (G protein subunit alpha q): IAGP from ClinVar PMID:23656586
- PALB2 (partner and localizer of BRCA2): IAGP from ClinVar PMID:25741868
- ENG (endoglin): IAGP from ClinVar PMID:17576681
- TUBB4B (tubulin beta 4B class IVb): IAGP from ClinVar PMID:25741868
- SLC25A19 (solute carrier family 25 member 19): IAGP from ClinVar PMID:25741868
- CHRND (cholinergic receptor nicotinic delta subunit): IAGP from ClinVar PMID:25741868
- DNAH7 (dynein axonemal heavy chain 7): IAGP from ClinVar
- F5 (coagulation factor V): IAGP PMID:16186475
- AGO2 (argonaute RISC catalytic component 2): IAGP from ClinVar PMID:25741868
- CFTR (CF transmembrane conductance regulator): IAGP from ClinVar PMID:16199547; IAGP from ClinVar PMID:25741868
- PTPN11 (protein tyrosine phosphatase non-receptor type 11): IAGP from ClinVar PMID:11704759
- TNXB (tenascin XB): IAGP from ClinVar PMID:25741868
- TK2 (thymidine kinase 2): IAGP from ClinVar PMID:12682338
- PHKA2 (phosphorylase kinase regulatory subunit alpha 2): IAGP from ClinVar PMID:10330341
- NEK1 (NIMA related kinase 1): IAGP from ClinVar PMID:21211617
- AFF4 (ALF transcription elongation factor 4): IAGP from ClinVar PMID:25730767
- CCDC39 (coiled-coil domain 39 molecular ruler complex subunit): IAGP from ClinVar PMID:16199547
- REN (renin): IAGP from ClinVar PMID:25741868
- MYH7 (myosin heavy chain 7): IAGP from ClinVar PMID:18258667
- IL33R (interleukin 33 receptor): disease progression, IEP PMID:20804518
- MYH6 (myosin heavy chain 6): IAGP from ClinVar PMID:20656787
- DNAH5 (dynein axonemal heavy chain 5): IAGP from ClinVar PMID:25741868
- ABCD4 (ATP binding cassette subfamily D member 4): IAGP from ClinVar PMID:25741868
- ACOX1 (acyl-CoA oxidase 1): IAGP from ClinVar PMID:25741868

Further genes annotated to more specific terms (1):
- ADORA1 (adenosine A1 receptor)
